Organism: Rattus norvegicus
Source: Alliance of Genome Resources disease annotations
Evidence codes: IEA electronic annotation

Associated genes (1):
- Ttc8 (tetratricopeptide repeat domain 8): implicated via orthology, IEA based on TTC8 (Hsa)

Disease: retinitis pigmentosa 51
A retinitis pigmentosa that has material basis in mutation in the TTC8 gene on chromosome 14q31.
Identifier: DOID:0110398
Synonyms: RP51
Parent terms: is a retinitis pigmentosa
